# Skeletal dysplasia-T-cell immunodeficiency-developmental delay syndrome ORPHA:508533

Organism: Homo sapiens
Source: Enrichr library Orphanet Augmented 2021
Set type: genes associated with a disease
Resource: http://www.orphadata.org/

Genes (101):
ABL1, ACTR1A, ADAMTS7, ADGRB2, AP2A1, AP2A2, APC2, ARHGEF40, ARVCF, BRSK1, CACNG7, CADM4, CAMSAP1, CDH2, CDH4, CLIP2, CLSTN1, CNTNAP1, CORO2B, CRMP1, CTIF, CUEDC1, DBN1, DCHS1, DCTN1,
DGCR2, DLG4, DNAJB5, DPYSL4, EPN2, EVI5L, EXOC7, EXTL3, FAM131B, FAM168A, FAM171A2, FAM219A, FBXL19, FGD1, FKRP, FSCN1, FXR2, GAL3ST3, GPC1, GPR161, GPSM1, GTF3C1, HIP1, HS6ST1, IL17RD,
KCTD2, KIF1B, KIF3C, KLC1, LIMK1, LLGL1, LRRC8A, LZTS1, MAP4K4, MAPK8IP1, MARK4, MEGF8, MFGE8, MPRIP, NACAD, NAV1, NCKAP5L, NDST1, NLGN2, NYAP1, P3H3, PCBP4, PIANP, PIP4K2B, PLXNA1,
PRRC2B, PTPRS, PURG, RCOR2, REEP2, RUSC2, SBF1, SCARF2, SELENON, SEMA6C, SH3PXD2B, SLC4A3, SLC6A8, SPEG, SV2A, TECPR2, TMEFF1, TMEM184B, TMEM240, TTYH3, USP22, WLS, ZBTB47, ZC3H7B, ZFTA,
ZNF697
